Organism: Homo sapiens
Source: Enrichr library Rummagene signatures
Set type: gene sets mined from supplementary tables of open-access papers
Resource: https://rummagene.com/

Labelled up (91):
- COXFA4L2 (cytochrome c oxidase hypoxia associated subunit FA4L2)
- LILRA1 (leukocyte immunoglobulin like receptor A1)
- LILRA2 (leukocyte immunoglobulin like receptor A2)
- LILRA3 (leukocyte immunoglobulin like receptor A3)
- LILRA4 (leukocyte immunoglobulin like receptor A4)
- LILRA5 (leukocyte immunoglobulin like receptor A5)
- LILRA6 (leukocyte immunoglobulin like receptor A6)
- LILRB1 (leukocyte immunoglobulin like receptor B1)
- LILRB2 (leukocyte immunoglobulin like receptor B2)
- LILRB5 (leukocyte immunoglobulin like receptor B5)
- LIMK2 (LIM domain kinase 2)
- LIN9 (lin-9 DREAM MuvB core complex component)
- LMAN2L (lectin, mannose binding 2 like)
- LMNA (lamin A/C)
- LOXL2 (lysyl oxidase like 2)
- LPIN1 (lipin 1)
- LRP10 (LDL receptor related protein 10)
- LRR1 (leucine rich repeat protein 1)
- LRRC37A (leucine rich repeat containing 37A)
- LRRC37A2 (leucine rich repeat containing 37 member A2)
- LRRC37A3 (leucine rich repeat containing 37 member A3)
- LRRC37B (leucine rich repeat containing 37B)
- LSMEM1 (leucine rich single-pass membrane protein 1)
- LTBP2 (latent transforming growth factor beta binding protein 2)
- LTBR (lymphotoxin beta receptor)
- LYAR (Ly1 antibody reactive)
- LYL1 (LYL1 basic helix-loop-helix family member)
- LYN (LYN proto-oncogene, Src family tyrosine kinase)
- LZTR1 (leucine zipper like post translational regulator 1)
- MAF1 (MAF1 negative regulator of RNA polymerase III)
- MAFF (MAF bZIP transcription factor F)
- MAML1 (mastermind like transcriptional coactivator 1)
- MAP3K3 (mitogen-activated protein kinase kinase kinase 3)
- MAP3K5 (mitogen-activated protein kinase kinase kinase 5)
- MAPK4 (mitogen-activated protein kinase 4)
- MAPKAPK2 (MAPK activated protein kinase 2)
- MBD3 (methyl-CpG binding domain protein 3)
- MCL1 (MCL1 apoptosis regulator, BCL2 family member)
- MCM3 (minichromosome maintenance complex component 3)
- MCM5 (minichromosome maintenance complex component 5)
- MECOM (MDS1 and EVI1 complex locus)
- MEGF10 (multiple EGF like domains 10)
- MFNG (MFNG O-fucosylpeptide 3-beta-N-acetylglucosaminyltransferase)
- MGAT1 (alpha-1,3-mannosyl-glycoprotein 2-beta-N-acetylglucosaminyltransferase)
- MICALL2 (MICAL like 2)
- MKNK2 (MAPK interacting serine/threonine kinase 2)
- MLXIP (MLX interacting protein)
- MMRN2 (multimerin 2)
- MOB3A (MOB kinase activator 3A)
- MOB3C (MOB kinase activator 3C)
- MOGAT1 (monoacylglycerol O-acyltransferase 1)
- MORC2 (MORC family CW-type zinc finger 2)
- MORC4 (MORC family CW-type zinc finger 4)
- MPST (mercaptopyruvate sulfurtransferase)
- MPZL2 (myelin protein zero like 2)
- MRAS (muscle RAS oncogene homolog)
- MRPS6 (mitochondrial ribosomal protein S6)
- MS4A7 (membrane spanning 4-domains A7)
- MSRB3 (methionine sulfoxide reductase B3)
- MSX1 (msh homeobox 1)
- MTA2 (metastasis associated 1 family member 2)
- MTFP1 (mitochondrial fission process 1)
- MTMR3 (myotubularin related protein 3)
- MTRF1 (mitochondrial translation release factor 1)
- MUC1 (mucin 1, cell surface associated)
- MVP (major vault protein)
- MXD4 (MAX dimerization protein 4)
- MYBPH (myosin binding protein H)
- MYD88 (MYD88 innate immune signal transduction adaptor)
- MYH9 (myosin heavy chain 9)
- MYL12A (myosin light chain 12A)
- MYL12B (myosin light chain 12B)
- MYO1F (myosin IF)
- N4BP1 (NEDD4 binding protein 1)
- N4BP2 (NEDD4 binding protein 2)
- NACC2 (NACC family member 2)
- NCAPD2 (non-SMC condensin I complex subunit D2)
- NCF4 (neutrophil cytosolic factor 4)
- NCOA3 (nuclear receptor coactivator 3)
- NEK4 (NIMA related kinase 4)
- NEO1 (neogenin 1)
- NEXN (nexilin F-actin binding protein)
- NFAT5 (nuclear factor of activated T cells 5)
- NFATC1 (nuclear factor of activated T cells 1)
- NFATC3 (nuclear factor of activated T cells 3)
- NFIA (nuclear factor I A)
- NFIC (nuclear factor I C)
- NFKB1 (nuclear factor kappa B subunit 1)
- NFKBIZ (NFKB inhibitor zeta)
- NGLY1 (N-glycanase 1)
- NHLRC2 (NHL repeat containing 2)

Gene list: PMC6208860-12035 2018 1036 MOESM1 ESM.docx-1-UP-regulated AD-genes 4
Study: PMC6208860
